Organism: Homo sapiens
Source: ChEA3 tissue library, endocrine glands
Content: genes co-expressed with the factor in samples of this tissue

Co-expressed genes (300):
RP11-720N19.1, TMPRSS5, LRRC53, AC005077.8, BPIFA4P, ROPN1, HNRNPCL3, SETP3, CRCT1, OR10AE3P, RP11-554D15.2, AC003002.4, AC067940.1, AC026954.6, CYCSP26, GNAT2, GTF2F2P2, RP11-259G18.1, HNRNPCL4, SUPT20HL1, LONRF2P2, APOA5, AC011295.1, ANKRD34C, H2AC10P,
FBXO39, MYADML2, FCF1P1, SAXO1, PITX2, ZNRF2P3, PPDPFL, CH17-124M20.1, RP11-54F2.1, BCRP8, TLK1P1, SOX21, DIPK1C, OR2K2, FAM74A3, MAB21L1, TGM7, TMPRSS11E, HRCT1, KLF1, ZNF324B, RP11-382B18.3, DEFA4, CLCA1, AL022578.1,
RP11-797J4.1, SGCG, PXT1, TRAV10, RP4-614C10.1, RP11-475E11.9, BTBD10P2, RP11-343C2.10, RP11-90E9.1, FXYD3, RP11-311D14.1, CERS3, SOX3, FOXA1, KLHL38, HOXA13, RBM14-RBM4, PMS2P7, HSD11B1, RP11-573M3.3, TRBV10-3, APOA4, RP11-336N8.3, BNIP3P39, TREHP1,
TRIM80P, HDC, RP4-791K14.2, SMR3B, CAPNS2, CLC, FXYD1, RPL12P2, H3C6, H3-7, ANKRD34A, SOX10, ADRB2, CTD-2006C1.13, TNMD, MYPN, LNP1, RP11-211G3.2, H2BC20P, AC003002.6, CDC42P1, KRT6B, ANKRD36BP1, RNF39, RP11-3K24.3,
U91328.2, RFESD, VN1R83P, TULP1, SMPX, GSC, CTD-3222D19.2, LRRC14B, TRAV26-2, C12orf42, LOC100421166, UCP3, SUMO2P17, RP11-578F21.1, FP325317.1, HMGB3P22, AC004076.9, PMS2CL, RPS6P7, TRAV4, ENPP7P2, RP11-540D14.8, CTD-2224J9.8, PACSIN1, SPRR3,
AC008694.3, ABRA, CIMAP1A, AC092570.3, RP11-383G6.4, ASB2, PCDHB6, C2CD4B, PAX7, TFAP2B, PMS2P2, CAV3, RAB4B-EGLN2, MTCO1P48, ITPRID1, PRPF3, SLC26A3, ADGRF3, H2AC12, NKX2-3, LIN28AP1, CHRNG, CSF3, AC008268.2, ZNF8-ERVK3-1,
WRAP53, RP11-195F19.5, H4C16, BEST3, AL590762.11, RTL3, RTL1, ASPN, SDR16C5, SEPTIN7P9, ANKRD2, NPM1P24, CACNG1, H3C11, DNAJB4, NANOGNBP2, MFSD8, CH17-270A2.2, UBTFL8, SALL4P7, ADRB1, ZGPAT, WNT2, SLU7, ELF5,
PKDREJ, HELQ, PCARE, TRIM13, PACSIN3, TRAF6, AC099535.4, ZBED8, PMS2P1, ZC3H11B, APOBEC2, CTD-2554C21.1, SMTNL2, PDE4D, SDR42E2, CTC-441N14.4, RP11-723O4.6, C6orf52, EGFLAM, ABCB5, AC000078.5, TBC1D23, AC069368.3, HES1, H2BC16P,
MAGED4, ING1, MUC7, CRYBB3, RP11-268I9.1, ARHGAP11B, ANGPTL7, H2BC21, ZNF586, CCR10, NTF4, CCT6B, ADCYAP1, ZNF474, NAP1L1P2, ATF1, CDH15, AKR7A3, MESTP1, C19orf81, MLIP, CNOT4, KERA, CEP83, SLC10A1,
CLDND2, ALDOB, SLC39A2, RP11-210N13.1, ZIC4, CAPN6, H2BC7, F2, RPS2P45, NPPC, MFRP, GJA1P1, MYOZ2, H2BC15, ANKRD35, PUS1, DBP, TMEM69, AL358113.1, RP11-849F2.7, CTD-2006C1.10, SNHG33, CHUK, NPM1P14, HSD3BP5,
HCRTR1, PON3, GCOM1, ASB5, POU5F1P3, CILP, OLFM4, RP11-763B22.7, TUBA5P, H2AC19, TCF15, LMOD2, H2BC8, PROCA1, EIF1AX, PKDCC, H3C1, TLE4, HNRNPA1P69, CCNK, FOXB1, RPL32P3, RAB9BP1, METTL1, H2BC3,
MFAP5, ICOS, HOXC9, RP3-472M2.2, CHEK2P2, TMEM121B, BMP4, TRAT1, H4C5, KCNE4, DNAJB12, TIMM23B, H1-3, GPR87, USP43, TNFAIP6, IRAK3, RBFOX1, PI16, KLF9, H2BC6, RBAK-RBAKDN, NPHP3-ACAD11, AC073052.1, CTB-52I2.4

Transcription factor: SOX2 (SRY-box transcription factor 2)
